Organism: Homo sapiens
Source: Harmonizome dataset HMDB Metabolites of Enzymes
Set type: metabolite
Association: protein-metabolite associations by manual literature curation
Measurement: association by literature curation

Genes (34):
- DGAT2 (diacylglycerol O-acyltransferase 2)
- MOGAT2 (monoacylglycerol O-acyltransferase 2)
- CPT1A (carnitine palmitoyltransferase 1A)
- LIPG (lipase G, endothelial type)
- DGAT1 (diacylglycerol O-acyltransferase 1)
- APOA5 (apolipoprotein A5)
- PNLIPRP2 (pancreatic lipase related protein 2 (gene/pseudogene))
- CD36 (CD36 molecule (CD36 blood group))
- PNLIPRP1 (pancreatic lipase related protein 1)
- MGLL (monoglyceride lipase)
- APOB (apolipoprotein B)
- CEL (carboxyl ester lipase)
- PNPLA4 (patatin like domain 4, phospholipase and triacylglycerol lipase)
- P4HB (prolyl 4-hydroxylase subunit beta)
- MOGAT3 (monoacylglycerol O-acyltransferase 3)
- LPL (lipoprotein lipase)
- CES1 (carboxylesterase 1)
- LIPF (lipase F, gastric type)
- CPT1B (carnitine palmitoyltransferase 1B)
- MOGAT1 (monoacylglycerol O-acyltransferase 1)
- LIPC (lipase C, hepatic type)
- APOC3 (apolipoprotein C3)
- APOA1 (apolipoprotein A1)
- CETP (cholesteryl ester transfer protein)
- SLC27A1 (solute carrier family 27 member 1)
- PNPLA3 (patatin like domain 3, 1-acylglycerol-3-phosphate O-acyltransferase)
- MTTP (microsomal triglyceride transfer protein)
- CPT2 (carnitine palmitoyltransferase 2)
- LIPE (lipase E, hormone sensitive type)
- PNLIP (pancreatic lipase)
- APOA4 (apolipoprotein A4)
- LIPA (lipase A, lysosomal acid type)
- PLB1 (phospholipase B1)
- APOE (apolipoprotein E)

Set: TG(22:1(13Z)/18:0/20:2n6)
Link: http://www.hmdb.ca/metabolites/HMDB51463
